Organism: Canis lupus familiaris
Source: Gene Ontology annotations
Aspect: biological process
Evidence codes: IEA electronic annotation

Genes annotated directly (1):
- SIX4 (SIX homeobox 4): involved in, IEA

GO term: skeletal muscle fiber differentiation
The process in which a relatively unspecialized cell acquires specialized features of a skeletal muscle fiber cell. Skeletal muscle fiber differentiation starts with myoblast fusion and the appearance of specific cell markers (this is the cell development step). Then individual skeletal muscle fibers fuse to form bigger myotubes and start to contract.
Identifier: GO:0098528
Parent terms: is a myotube differentiation; is a skeletal muscle cell differentiation
